# chronic recurrent multifocal osteomyelitis

Organism: Danio rerio
Source: Alliance of Genome Resources disease annotations
Evidence codes: IEA electronic annotation

An osteomyelitis characterized by multiple foci of painful swelling of bones, mainly in the metaphyses of the long bones, in addition to the pelvis, the shoulder girdle and the spine.

Associated genes (1):
- pstpip2 (proline-serine-threonine phosphatase interacting protein 2): implicated via orthology, IEA based on Pstpip2 (Mmu)

Further genes annotated to more specific terms (2):
- il1fma (interleukin-1 family member A)
- lpin2 (lipin 2)

Identifier: DOID:0060645
Synonyms: chronic multifocal osteomyelitis; chronic osteomyelitis; CMO; CRMO
Parent terms: is a spinal disease; is a osteomyelitis
Child terms with annotated genes: Majeed syndrome (1); interleukin-1 receptor antagonist deficiency (1)
